Regulator: Sp7 (Sp7 transcription factor 7)
Species: Mus musculus
Database: RegNetwork

Targets (6):
- Dlx4 (distal-less homeobox 4)
- Nr2f6 (nuclear receptor subfamily 2, group F, member 6)
- Hhex (hematopoietically expressed homeobox)
- Dlx1 (distal-less homeobox 1)
- Dlx2 (distal-less homeobox 2)
- Dlx5 (distal-less homeobox 5)
